posterior lateral line
Danio rerio, FishEnrichr library Phenotype GeneRIF Predicted zscore

Set type: genes predicted for the term from their co-expression with genes already linked to it

Genes (76):
abrab, aicda, amh, arl6, avpr1ab, cdx1a, cdx1b, cert1a, clcn2b, crb3a, csrp1a, cyp17a1, cyp21a2, ddc, dnaaf11, draxina, ednraa, egfra, egr1, emx3, en1a, fbxo5, fgf23, fgfrl1b, fosab,
galr2b, gbp4, gcgrb, gna13a, hnf1ba, kcnip3b, kif7, klf2a, ldb2a, lef1, lrp2a, mespaa, msgn1, mtf1, mul2, musk, myod1, myog, npas4l, nphs1, nr5a1a, numb, opn4xb, p2rx3a, pax3a,
pax3b, reep6, ren, rhol, rxfp1, scube1, sim1a, six1b, slc12a3, slc26a6l1, slc4a2a, smad7, sox17, spns2, srgap2, tafazzin, tbx16l, tcf7l1b, tfpi2, tll1, tnni1a, tshz3b, wnt3a, zbtb16a, zbtb33,
zdhhc16a
